Organism: Mus musculus
Source: MSigDB 2026.2.Mm, Mammalian Phenotype Ontology

Members (6):
- Alkbh7 (alkB homolog 7)
- Baiap2l1 (BAI1-associated protein 2-like 1)
- Ccar2 (cell cycle activator and apoptosis regulator 2)
- Dusp1 (dual specificity phosphatase 1)
- Nucb2 (nucleobindin 2)
- Wdfy2 (WD repeat and FYVE domain containing 2)

Gene set: MP_INCREASED_HEPATIC_GLUCOSE_PRODUCTION
increased production of glucose in the liver
Exact source: MP:0020102
